# GRHL3 (grainyhead like transcription factor 3)

Organism: Homo sapiens
Source: ChEA3 tissue library, cervix
Content: genes co-expressed with the factor in samples of this tissue

Co-expressed genes (300):
NECTIN4, PGLYRP3, LCN2, SDC1, BUB1B-PAK6, CRYBG2, DSG3, PKP1, S100A9, ZNF185, PCP4L1, GIMAP1-GIMAP5, VANGL2, ZFHX3, CD82, VWA1, ANO9, TTC22, PRSS22, PGLYRP4, PLEKHG5, PROM2, CCR8, ADAM8, IGLV10-54,
RHCG, SOX21, IGLV1-36, FUT3, ALPK3, TGM1, LPA, KRT16, RP11-34P13.16, CERS3, TP73, SERPINB12, MYO3A, A2ML1, CASZ1, RP11-486B10.4, LAD1, SPINT1, SERPINB13, DSC2, ST14, SOWAHB, NECTIN1, SUSD4, ZNF750,
IGSF9, CLDN4, APLNR, IGHV1-24, DSC3, TRBV9, IFFO2, NEXMIF, NOTCH3, LLNLF-173C4.2, GAPDHP54, GPR68, PIGR, IGKV4-1, ZBTB7C, C2CD4B, XAGE1A, IGLV4-69, DTX2, TRAJ34, PDLIM4, KRT15, MAPK13, LTB, RAPGEF5,
H4C6, IGHV1-69, TMPRSS4, CDC42BPG, DTX2P1, CDCA4P2, AC011513.3, H3C11, IGHV1-3, AC136616.2, FAT2, AMN, GPSM3, TRBV19, PADI3, MOGAT2, CALB2, KRT33A, KRT6B, H4C13, TNFRSF4, ADH7, IGHV3-20, CRCT1, SLC10A6,
DYSF, CEL, RP11-427P5.2, C1QC, DUOXA1, STAB1, SALL3, DSG4, LLNLF-176F2.1, CYP4Z1, TRAJ29, IGHV5-51, SHB, SIPA1L3, RP11-569G9.7, IGHJ1, MAP3K6, GBP6, IGLV7-43, PLXNB3, LGALS7B, IGHV1-14, CSF3, CYP4X1, SIGLEC1,
RAB25, IGLV7-46, IGHV3-64, FGFR3, ADAD1P2, BPIFB2, IGHJ2P, KRT24, MUC5AC, IGKV2-28, RP11-43D4.2, RYR1, PLCH2, ATP8B1, IGKV1D-39, TRAJ3, TMPRSS11A, SCNN1A, DUOX1, TRBJ1-6, ARHGAP27, TOLLIP, CLCA2, IGLV2-23, AKR1E2,
IGHV3-35, INAVA, MYH14, TNC, RP11-1094M14.8, SFN, TFCP2L1, SFRP2, PPEF2, CEACAM5, GPR174, LINC02694, RP5-1050K3.3, EPHB3, FXYD3, ADAMTS14, ARSH, GNA15, IGHV3OR15-7, HSPA7, C1QA, ARHGEF10L, PML, ESAM, BASP1P1,
ITPKC, TNFRSF18, LIMD2, SDCBP2, IGHV3-72, TACSTD2, EDN2, SERPINB3, IQCF2, ARHGAP40, DEF6, IGHG1, IGHV3-23, CD5, AL513122.2, IGHJ3, TMEM54, KRT5, KRT31, UBA7, HOXB1, ZAP70, GPR15, ARHGAP23, PADI1,
MDFI, TRAJ22, PRSS50, SLCO2B1, SIT1, TRBV18, EPS8L1, ADAMTS2, LSR, CPNE5, BHLHE22, PLEKHM1, RAPGEFL1, NRSN1, IL4R, OR2I1, SLC26A9, COL18A1, PDZK1IP1, GIPC2, IGHV3-13, IGHV1-46, TMC8, ACP5, TIFAB,
LRRC8A, CH17-262H11.1, PLA2G4F, TMEM278, TRAV23DV6, TRBV3-1, IGHV3-49, EPN3, RGS14, IGHA2, MMP11, GRAP2, TP53I11, NANOGP2, ROBO3, SP6, NOTCH1, PLLP, RP11-1223D19.6, FOXN1, PTX3, TRAJ7, TRBV5-6, PLEKHN1, MGAT1,
KIAA1217, IGHV3-15, SPRR2C, RGS12, AC133141.1, IGLC2, PTP4A3, TRAJ19, CDCP1, RP11-120K18.3, LRP10, SEMA7A, CH17-60O17.5, IGHV2-70, IGHV3-33, ANKRD65, CTSD, PTK2B, RGMB, CYP4Z2P, FCGBP, DAB2IP, MICALL1, PLEKHG7, IGHV3-63,
SERPINB4, EFNB1, ENC1, CLDN3, RP4-654C18.1, HBA1, IKZF2, RPL38P4, HIVEP3, SH3TC1, SLC17A9, GRHL1, SHROOM2, VWA2, KISS1, CAPN13, RELB, CIITA, IGLV3-9, CEACAM6, ACSS1, E2F3P1, ARHGAP4, LY6D, APOL1
